Organism: Homo sapiens
Source: Harmonizome dataset GO Biological Process Annotations 2025
Set type: biological process
Association: gene-biological process associations from curated gene annotations
Measurement: association by literature curation

Genes (9):
ITM2C, ITM2A, BACE2, SLC2A10, ITM2B, ACOT8, AGO2, JAK3, ABCA7

Set: negative regulation of glycoprotein biosynthetic process
Any process that decreases the rate, frequency, or extent of the chemical reactions and pathways resulting in the formation of glycoproteins, any protein that contains covalently bound glycose (i.e. monosaccharide) residues; the glycose occurs most commonly as oligosaccharide or fairly small polysaccharide but occasionally as monosaccharide. (Gene Ontology, GO_0010561)
Link: http://amigo.geneontology.org/amigo/term/GO:0010561
